Organism: Rattus norvegicus
Source: Rat Genome Database disease ontology annotations
Evidence codes: ISO sequence orthology

Genes annotated directly (1):
- Cep295 (centrosomal protein 295): ISO from OMIM; ISO from ClinVar PMID:25741868

Disease: Seckel syndrome 11
A disease characterized by severe primary microcephaly, short stature, developmental delay, impaired intellectual development, facial dysmorphisms, and digital abnormalities. Caused by homozygous or compound heterozygous mutation in the CEP295 gene on chromosome 11q21.
Identifier: DOID:9005900
Synonyms: SCKL11
Parent terms: is a Seckel syndrome
